# phosphatidylcholine catabolic process

Organism: Gallus gallus
Source: Gene Ontology annotations
Aspect: biological process
Evidence codes: IBA biological aspect of ancestor; IEA electronic annotation

The chemical reactions and pathways resulting in the breakdown of phosphatidylcholines, any of a class of glycerophospholipids in which the phosphatidyl group is esterified to the hydroxyl group of choline.

Genes annotated directly (1):
- ENPP2 (ectonucleotide pyrophosphatase/phosphodiesterase 2): involved in, IBA; IEA

Genes annotated directly: involved in, IEA (4):
- PLA2G7 (phospholipase A2 group VII)
- PLA2G4A (phospholipase A2 group IVA)
- PNPLA7 (patatin like phospholipase domain containing 7)
- PLA2G10 (phospholipase A2 group X)

Identifier: GO:0034638
Synonyms: phosphatidylcholine breakdown; phosphatidylcholine catabolism; phosphatidylcholine degradation
Parent terms: is a phosphatidylcholine metabolic process; is a glycerophospholipid catabolic process
